Therapeutic Target Database, successful target

Drugs by highest clinical status
Approved: Caffeine (antagonist)
Phase 3: Rolofylline (antagonist)
Phase 2: SELODENOSON (agonist); Apaxifylline (antagonist); SLV320 (antagonist); DTI-0009 (agonist); Capadenoson (agonist); BAY 1067197 (modulator); AMP-579 (modulator); Tonapofylline (inhibitor)
Phase 1/2: INO-8875 (agonist)
Phase 1: GS 9667 (agonist); AST-004; SCH-442416 (inhibitor); KF-17837 (inhibitor)
Patented: PMID27387065-Compound-6 (agonist)
Discontinued in Phase 3: N-0861 (antagonist); CVT-124 (antagonist); Tecadenoson (agonist)
Discontinued in Phase 2: FK-453 (modulator); FK-352 (antagonist); FK-838 (modulator); GW-493838 (modulator); BRL-61063 (inhibitor)
Discontinued in Phase 1: SDZ-WAG-994 (agonist); GR-79236 (agonist)
Preclinical: BAY 60-6583 (agonist)
Terminated: ARISTEROMYCIN (inhibitor); METRIFUDIL (inhibitor); ZM-241385 (inhibitor); METHYLTHIOADENOSINE (inhibitor)
Investigative: N-(4-Phenyl-thiazol-2-yl)-benzamide (inhibitor); 4-Chloro-N-(4-phenyl-thiazol-2-yl)-benzamide (inhibitor); LUF-5737 (inhibitor); Cyclopentyl-(9-methyl-9H-purin-6-yl)-amine (inhibitor); Cyclopentyl-(9-phenyl-9H-purin-6-yl)-amine (inhibitor); 7-Methyl-2-propyl-[1,8]naphthyridin-4-ol (inhibitor); 2,6-dimethyl-8-ethyl-1-deazapurine (inhibitor); 4-Bromo-N-(4-phenyl-thiazol-2-yl)-benzamide (inhibitor); 4-tert-Butyl-N-(4-phenyl-thiazol-2-yl)-benzamide (inhibitor); 7-Chloro-2-phenyl-[1,8]naphthyridin-4-ol (inhibitor); 7-Bromo-2-phenyl-[1,8]naphthyridin-4-ol (inhibitor); Cyclopentyl-(9-ethyl-9H-purin-6-yl)-amine (inhibitor); 7-Dimethylamino-2-phenyl-[1,8]naphthyridin-4-ol (inhibitor); LUF5831 (agonist); 2-phenyl-2H-pyrazolo[3,4-c]quinolin-4(5H)-one (inhibitor); Pentanoic acid (4,6-diphenylpyrimidin-2-yl)amide (inhibitor); L-97-1 intravenous (modulator); PD-81723 (inhibitor); Cyclohexyl-(9-methyl-9H-purin-6-yl)-amine (inhibitor); Cyclohexyl-(9-ethyl-9H-purin-6-yl)-amine (inhibitor); (1-Phenyl-propyl)-(9-phenyl-9H-purin-6-yl)-amine (inhibitor); 4-Chloro-7-methyl-2-phenyl-[1,8]naphthyridine (inhibitor); Phenyl-(9-phenyl-9H-purin-6-yl)-amine (inhibitor); N-(4,6-diphenylpyrimidin-2-yl)benzamide (inhibitor); (9-Methyl-9H-purin-6-yl)-phenyl-amine (inhibitor); MRS1062 (antagonist); 9-Phenyl-9H-purin-6-ylamine (inhibitor); 5-Cl-5-deoxy-(+/-)-ENBA (agonist); LUF-5853 (inhibitor); 4-Nitro-N-(4-phenyl-thiazol-2-yl)-benzamide (inhibitor); 2-m-tolyl-2H-pyrazolo[3,4-c]quinolin-4(5H)-one (inhibitor); 2-p-tolyl-2H-pyrazolo[3,4-c]quinolin-4(5H)-one (inhibitor); 3,4-Dichloro-N-(4-phenyl-thiazol-2-yl)-benzamide (inhibitor); N-(4,6-diphenylpyrimidin-2-yl)-3-methylbutyramide (inhibitor); 8-cyclopentyltheophylline (antagonist); 8-cyclohexyl-6-(4-tolyl)-2-phenyl-9H-purine (inhibitor); 8-Phenyl-3,7-dihydro-purine-2,6-dione (inhibitor); P-IODOAMPHETAMINE (inhibitor); 7-(3,6,9,12-tetraoxatricos-22-enyl)theophylline (inhibitor); Cyclopentyl-(9-cyclopentyl-9H-purin-6-yl)-amine (inhibitor); N-(4,6-diphenylpyrimidin-2-yl)-3-chlorobenzamide (inhibitor); 2-(6-Cyclopentylamino-purin-9-yl)-ethanol (inhibitor); Paeoniflorin (modulator); FR194921 (antagonist); 2,4-Dichloro-N-(4-phenyl-thiazol-2-yl)-benzamide (inhibitor); LUF-6258 (inhibitor); (2-Chloro-9-methyl-9H-purin-6-yl)-phenyl-amine (inhibitor); 4-Methyl-N-(4-phenyl-thiazol-2-yl)-benzamide (inhibitor); N-(4,6-diphenylpyrimidin-2-yl)-2-ethylbutyramide (inhibitor); Anthoptilide C (inhibitor); 3-Chloro-N-(4-phenyl-thiazol-2-yl)-benzamide (inhibitor); WRC-0571 (antagonist); LUF-5764 (inhibitor); LUF-5735 (inhibitor); VCP-28 (inhibitor); Cirsimarin (inhibitor); 8-Bromo-9-phenylethyl-9H-adenine (inhibitor); 2-Amino-4,6-diphenyl-pyrimidin-5-carbonitrile (inhibitor); 6-(furan-2-yl)-9H-purin-2-amine (inhibitor); 4-Amino-2,6-diphenyl-pyrimidine-5-carbonitrile (inhibitor)
Investigative: 4-(ethylthio)-6-phenyl-1,3,5-triazin-2-amine (inhibitor); 3-Benzyl-7-methyl-[1,8]naphthyridin-4-ol (inhibitor); N-(4,5-diphenylpyrimidin-2-yl)acetamide (inhibitor); 9-Methyl-8-[1,2,3]triazol-2-yl-9H-purin-6-ylamine (inhibitor); CP608,039 (agonist); N-(2,6-diphenylpyrimidin-4-yl)benzamide (inhibitor); 9-(3-nitrobenzyl)-6-(furan-2-yl)-9H-purin-2-amine (inhibitor); 9-Benzyl-8-bromo-9H-adenine (inhibitor); 2-p-tolyl-2H-pyrazolo[3,4-c]quinolin-4-amine (inhibitor); Hexanoic Acid (2,6-diphenylpyrimidin-4-yl)amide (inhibitor); 9-Ethyl-9H-adenine (inhibitor); Phenyl(2-(trifluoromethyl)quinolin-4-yl)methanol (inhibitor); MRS1132 (antagonist); 9-Methyl-9H-adenine (inhibitor); N6-[(4-Nitro)-phenyl]-9-benzyl-2-phenyladenine (inhibitor); 2-m-tolyl-2H-pyrazolo[3,4-c]quinolin-4-amine (inhibitor); VUF-8507 (inhibitor); MRS1086 (antagonist); 2-amino-N-benzyl-6-phenyl-9H-purine-9-carboxamide (inhibitor); 2-Amino-4,6-di-thiophen-2-yl-nicotinonitrile (inhibitor); 2-ethyl-4-(furan-2-yl)thieno[3,2-d]pyrimidine (inhibitor); 9-(3-aminobenzyl)-6-(furan-2-yl)-9H-purin-2-amine (inhibitor); 2-amino-6-phenyl-4-p-tolylnicotinonitrile (inhibitor); 2'-Me-tecadenoson (inhibitor); 2,6-bis(4-tolyl)-9H-purine (inhibitor); AS99 (antagonist); DEPX (inhibitor); MRS923 (antagonist); 2-ethyl-4-(thiophen-2-yl)thieno[3,2-d]pyrimidine (inhibitor); 3-(3-chloro-1H-pyrazol-5-yl)quinoxalin-2(1H)-one (inhibitor); 9-(4-nitrobenzyl)-6-(furan-2-yl)-9H-purin-2-amine (inhibitor); 2-(2-furyl)-6-(1H-pyrazol-1-yl)pyrimidin-4-amine (inhibitor); PSB-1115 (inhibitor); 2,6-Diphenyl-pyrimidin-4-ylamine (inhibitor); 3-Benzyl-7-methyl-[1,8]naphthyridine-4-thiol (inhibitor); [3H]DPCPX (antagonist); 2-phenyl-2H-pyrazolo[3,4-c]quinolin-4-amine (inhibitor); MRS1065 (antagonist); 2-chloro-4-(thiophen-2-yl)thieno[3,2-d]pyrimidine (inhibitor); AS100 (antagonist); 2-azido-N6-methyl-9-(beta-D-ribofuranosyl)adenine (inhibitor); 1-Methyl-8-phenyl-3,7-dihydro-purine-2,6-dione (inhibitor); 2-Amino-6-phenyl-4-thiophen-2-yl-nicotinonitrile (inhibitor); 4-(thiazol-2-yl)thieno[3,2-d]pyrimidin-2-amine (inhibitor); 9-benzyl-6-(furan-2-yl)-9H-purin-2-amine (inhibitor); FR-166124 (inhibitor); CPFPX (antagonist); SCH-63390 (inhibitor); N6-[(4-Amino)-phenyl]-9-benzyl-2-phenyladenine (inhibitor); 2-ethyl-4-(pyridin-2-yl)thieno[3,2-d]pyrimidine (inhibitor); 2-Amino-4-phenyl-6-thiophen-2-yl-nicotinonitrile (inhibitor); MRS1084 (antagonist); Kuanoniamine D (inhibitor); 2-(4-chloro-1H-benzo[d]imidazol-2-yl)quinoxaline (inhibitor); N*6*-Cyclooctyl-N*2*-phenyl-9H-purine-2,6-diamine (inhibitor); 2-Amino-4,6-diphenyl-nicotinonitrile (inhibitor); 4-Methoxy-N-(3-phenyl-isoquinolin-1-yl)-benzamide (inhibitor); 6-ethylamino-2-(3''-indolyl)ethyloxy)adenosine (inhibitor); N6-methoxy-2-[(4-methylphenyl)ethynyl]adenosine (inhibitor); AS70 (antagonist)
Investigative: 2-Amino-4,6-diphenyl-pyrimidine (inhibitor); 4-(furan-2-yl)thieno[3,2-d]pyrimidin-2-amine (inhibitor); 2-(4-methoxyphenyl)-6-phenyl-9H-purine (inhibitor); 1,3-Diisobutyl-3,7-dihydro-purine-2,6-dione (inhibitor); 2-chloro-4-(thiazol-2-yl)thieno[3,2-d]pyrimidine (inhibitor); 4-(furan-2-yl)-7H-pyrrolo[2,3-d]pyrimidin-2-amine (inhibitor); 8-Bromo-9-(but-3-enyl)-9H-adenine (inhibitor); 2-ethyl-4-(furan-3-yl)thieno[3,2-d]pyrimidine (inhibitor); L-249313 (inhibitor); N*6*-Cyclohexyl-N*2*-ethyl-9H-purine-2,6-diamine (inhibitor); N-(2,6-diphenylpyrimidin-4-yl)-2-ethylbutyramide (inhibitor); 2-(3''-pyrrolylethyloxy)adenosine (inhibitor); N-(2,6-diphenylpyrimidin-4-yl)isobutyramide (inhibitor); PSB36 (antagonist); 2,6-diphenyl-8-ethyl-1-deazapurine (inhibitor); VUF5574 (antagonist); 2,6-diphenyl-8-tButyl-1-deazapurine (inhibitor); 2-(hex-1-ynyl)-N6-methoxyadenosine (inhibitor); 8-Bromo-9-cyclohexyl-9H-adenine (inhibitor); 9-Ethyl-8-phenylethynyl-9H-purin-6-ylamine (inhibitor); N-(4,6-diphenylpyrimidin-2-yl)propionamide (inhibitor); 2-ethynyl-N6-methoxyadenosine (inhibitor); 8-Bromo-9-ethyl-9H-adenine (inhibitor); N*6*-Cyclohexyl-N*2*-phenyl-9H-purine-2,6-diamine (inhibitor); 2,6-dphenyl-8-propyl-1-deazapurine (inhibitor); 8-Bromo-9-propyl-9H-adenine (inhibitor); N-(2,6-diphenylpyrimidin-4-yl)propionamide (inhibitor); N(6)-cyclohexyladenosine (agonist); 2-(3''-(6''-chloro-indolyl)ethyloxy)adenosine (inhibitor); 1,3-Diethyl-3,7-dihydro-purine-2,6-dione (inhibitor); MRS1041 (antagonist); LUF-5433 (inhibitor); N6-methoxy-2-[(4-pyridinyl)ethynyl]adenosine (inhibitor); 2-(3''-(4''-bromo-indolyl)ethyloxy)adenosine (inhibitor); 1,3-Dipropyl-3,7-dihydro-purine-2,6-dione (inhibitor); N6-methoxy-2-phenylethynyladenosine (inhibitor); 5,7-dibromo-9H-pyrido[3,4-b]indol-6-ol (inhibitor); 9-Propyl-9H-adenine (inhibitor); ATL802 (antagonist); PSB-0788 (inhibitor); MRS5151 (agonist); 2-(3''-indolylethyloxy)adenosine (inhibitor); PD-115199 (inhibitor); 1,3-Diallyl-3,7-dihydro-purine-2,6-dione (inhibitor); 2-(4-hydroxypent-1-yl)-N6-methoxyadenosine (inhibitor); PSB-10 (antagonist); 4-Ethoxy-7-((E)-styryl)-furo[3,2-g]chromen-5-one (antagonist); TCPA (agonist); [3H]HEMADO (agonist); N-(2,6-diphenylpyrimidin-4-yl)-3-methylbutyramide (inhibitor); N-(2,6-diphenylpyrimidin-4-yl)butyramide (inhibitor); 2-tolyl-6-phenyl-9H-purine (inhibitor); 2-[(4-acetylphenyl)ethynyl]-N6-methoxyadenosine (inhibitor); Cyclohexyl-(2-phenylsulfanyl-9H-purin-6-yl)-amine (inhibitor); 1H-Imidazo[4,5-c]quinolin-4-ylamine HCl (inhibitor); LUF-5957 (inhibitor); PSB-11 (antagonist); 2-(3''-(5''-methoxy-indolyl)ethyloxy)adenosine (inhibitor); 2-(4-methyl-1H-benzo[d]imidazol-2-yl)quinoxaline (inhibitor); MRE 3008F20 (antagonist)
Investigative: 9-Cyclobutyl-9H-adenine (inhibitor); PSB-601 (inhibitor); N6-methoxy-2-[(4-pentylphenyl)ethynyl]adenosine (inhibitor); 2-Cyclopentyl-1H-imidazo[4,5-c]quinolin-4-ylamine (inhibitor); 8-Phenyl-1-propyl-3,7-dihydro-purine-2,6-dione (inhibitor); N-(5-Benzoyl-4-phenylthiazol-2-yl)benzamide (inhibitor); 9-Cyclopentyl-9H-adenine (inhibitor); sakuranetin (antagonist); MRS1093 (antagonist); LUF-5767 (inhibitor); 2-chloroadenosine (agonist); 9-Isopropyl-9H-adenine (inhibitor); 2-(5-cyano-1-pent-1-ynyl)-N6-methoxyadenosine (inhibitor); 2,6,8-triphenyl-9H-purine (inhibitor); 8-Bromo-9-(2,3-dihydroxypropyl)-9H-adenine (inhibitor); (S)-PIA (agonist); 1-METHYLXANTHINE (inhibitor); 2-Amino-4,6-di-furan-2-yl-nicotinonitrile (inhibitor); N6-methoxy-2-[(2-pyridinyl)ethynyl]adenosine (inhibitor); 2-(3''-(6''-bromo-indolyl)ethyloxy)adenosine (inhibitor); 2-(3''-(5''-iodo-indolyl)ethyloxy)adenosine (inhibitor); xanthine amine congener (antagonist); MRS928 (antagonist); 2-(3''-(5''-fluoro-indolyl)ethyloxy)adenosine (inhibitor); 2,6-diphenyl-8-methyl-1-deazapurine (inhibitor); KF26777 (antagonist); 2-phenylpropoxyadenosine (inhibitor); MRS1191 (antagonist); 2-(2''-indolylethyloxy)adenosine (inhibitor); 2-[(4-fluorophenyl)ethynyl]-N6-methoxyadenosine (inhibitor); MRE 2029F20 (antagonist); 2-(4-chlorophenyl)-6-phenyl-9H-purine (inhibitor); 2-(3''-(5''-bromo-indolyl)ethyloxy)adenosine (inhibitor); 1-Propyl-3,7-dihydro-purine-2,6-dione (inhibitor); 2-Phenyl-1H-imidazo[4,5-c]quinolin-4-ylamine (inhibitor); LUF-5956 (inhibitor); N6-methoxy-2-[(4-methoxyphenyl)ethynyl]adenosine (inhibitor); 2,6-diphenyl-1-deazapurine (inhibitor); ST-1535 (inhibitor); GNF-PF-2700 (inhibitor); 2-(4-ethylthiobenzimidazol-2-yl)quinoxaline (inhibitor); 2-(3''-(5''-hydroxyindolyl)ethyloxy)adenosine (inhibitor); LUF-5417 (inhibitor); 2-Amino-4-furan-2-yl-6-phenyl-nicotinonitrile (inhibitor); 2-(6-amino-8-bromo-9H-purin-9-yl)ethanol (inhibitor); 2-(1H-benzo[d]imidazol-2-yl)quinoxaline (inhibitor); 2-(3''(5''-chloro-indolyl)ethyloxy)adenosine (inhibitor); N6-methoxy-2-[2-(trimethylsilyl)ethynyl]adenosine (inhibitor); 6-guanidino-2-(3''-indolylethyloxy)adenosine (inhibitor); 2-(3''(7''-bromo-indolyl)ethyloxy)adenosine (inhibitor); 8-Bromo-9-methyl-9H-adenine (inhibitor); 2,6-diphenyl-9H-purine (inhibitor); 9-Allyl-8-bromo-9H-adenine (inhibitor); 8-Bromo-9-(2-butyl)-9H-adenine (inhibitor); LUF-5816 (inhibitor); PENECA (agonist); 1-Butyl-8-phenyl-3,7-dihydro-purine-2,6-dione (inhibitor); 2-Amino-6-furan-2-yl-4-phenyl-nicotinonitrile (inhibitor); (R,S)-PHPNECA (agonist); (1H-Imidazo[4,5-c]quinolin-4-yl)-phenyl-amine HCl (inhibitor)
Investigative: 8-propyl-2,6-diphenyl-9H-purine (inhibitor); 8-Bromo-9-(2-hydroxypropyl)-9H-adenine (inhibitor); LUF-5962 (inhibitor); MRS1042 (antagonist); Isoguanosine (inhibitor); PSB603 (antagonist); N6-methoxy-2-[(3-pyridinyl)ethynyl]-adenosine (inhibitor); 2-chloro-2'-C-methyl-tecadenoson (inhibitor); N-(2,6-diphenylpyrimidin-4-yl)acetamide (inhibitor); MRS1523 (antagonist); 5,7-diphenyl-3H-imidazo[4,5-b]pyridin-2-ol (inhibitor); 2,6-diphenyl-8-(1-ethylpropyl)-1-deazapurine (inhibitor); N-(2-(furan-2-yl)-3,4'-bipyridin-6-yl)acetamide (inhibitor); 3-noradamantyl-1,3-dipropylxanthine (inhibitor); 8-Bromo-9-cyclobutyl-9H-adenine (inhibitor); LUF-5978 (inhibitor); 8-Bromo-9-isopropyl-9H-adenine (inhibitor); 8-Bromo-9-cyclopentyl-9H-adenine (inhibitor); 8-bromo-9-isobutyl-9H-purin-6-amine (inhibitor); 8-Bromo-9-(3-hydroxypropyl)-9H-adenine (inhibitor); 2,5'-dichloro-5'-deoxy-N6-cyclopentyladenosine (inhibitor); N6-((+/-)-endo-norborn-2-yl)adenosine (inhibitor); [3H]OSIP339391 (inhibitor); [3H]NECA (inhibitor); R-N6-(phenylisopropyl)adenosine (inhibitor); Ethyl 5-benzoyl-4-phenylthiazol-2-ylcarbamate (inhibitor); 2-ethyl-4-(thiazol-2-yl)thieno[3,2-d]pyrimidine (inhibitor); [3H]CCPA (agonist); (E)-8-(3-chlorostyryl)-caffeine (antagonist); 8-PHENYL THEOPHYLLINE (inhibitor); LUF-5980 (inhibitor); SB-298 (inhibitor); LUF-5981 (inhibitor); 8-Bromo-9-(sec-butyl)-9H-adenine (inhibitor); GNF-PF-2224 (inhibitor); N6-CYCLOPENTYLADENOSINE (inhibitor); flavone (antagonist); isobutylmethylxanthine (antagonist); A-987306 (inhibitor); 4-(4-butylpiperidin-1-yl)-1-o-tolylbutan-1-one (inhibitor)

Function: The activity of this receptor is mediated by G proteins which inhibit adenylyl cyclase. Receptor for adenosine.
Class: GPCR rhodopsin
Synonyms: Adenosine receptor A1; A(1) adenosine receptor
Gene: ADORA1
Target: Adenosine A1 receptor (ADORA1)
